# leukoencephalopathy with vanishing white matter 5

Organism: Homo sapiens
Source: Alliance of Genome Resources disease annotations
Evidence codes: IAGP association of genotype and phenotype

A leukoencephalopathy with vanishing white matter that has material basis in homozygous or compound heterozygous mutation in the EIF2B5 gene on chromosome 3q27.

Associated genes (1):
- EIF2B5 (eukaryotic translation initiation factor 2B subunit epsilon): implicated, IAGP

Identifier: DOID:0070367
Synonyms: CLE; Cree leukoencephalopathy; VWM5
Parent terms: is a leukoencephalopathy with vanishing white matter
